Gene set: MAPT
Species: Homo sapiens
Database: Harmonizome dataset MSigDB Cancer Gene Co-expression Modules
Description: microtubule-associated protein tau. This gene encodes the microtubule-associated protein tau (MAPT) whose transcript undergoes complex, regulated alternative splicing, giving rise to several mRNA species. MAPT transcripts are differentially expressed in the nervous system, depending on stage of neuronal maturation and neuron type. MAPT gene mutations have been associated with several neurodegenerative disorders such as Alzheimer's disease, Pick's disease, frontotemporal dementia, cortico-basal degeneration and progressive supranuclear palsy. [provided by RefSeq, Jul 2008] (NCBI Entrez Gene Database, 4137)
Link: http://www.broadinstitute.org/gsea/msigdb/cards/GNF2_MAPT
Set type: co-expressed gene
Association: gene-gene associations by co-expression of genes across collections of microarray samples
Measurement: gene expression by microarray or RNA-seq

Genes (41):
ADGRB3 ANK2 ARNT2 CAMK2N1 CLIP3 DIRAS2 DNM1 DOCK3 DYNC1I1 ELAVL4 FXYD7 GABBR2 GAP43 GNAO1 GPM6A GRIA2 KCNQ2 KIF1B KIF5C MAPT NAP1L3 NPTXR NRXN1 PALM PNMA2
PSD3 RAB6B RALYL RGS7 RTN1 RUNDC3A SCN3B SH3GL2 SLC1A3 SNAP91 SNCB STXBP1 SV2A SV2B SYN1 SYT1
